# PMC2929667__F6

Organism: Homo sapiens
Source: Harmonizome dataset PFOCR Pathway Figure Associations 2023
Set type: pathway

Inactivation of hepatic Foxo1 by insulin signaling is required for adaptive nutrient homeostasis and endocrine growth regulation (Pathway Figure Optical Character Recognition, )

Genes (16):
JAK2, FOXO1, G6PC1, STAT5B, IGFBP1, ONECUT1, GCK, IRS2, PPARGC1A, PDK1, IGFALS, IRS1, IGF1, GHR, FOXA2, PCK1

Study: PMC2929667
Link: https://pfocr.wikipathways.org/figures/PMC2929667__F6.html
